Organism: Mus musculus
Source: singleCellBase
Tissue: NA

Markers, PMID 32451497 (1):
- Cma1 (chymase 1, mast cell)

Cell type: Mast cells, NA
Papers: Common germline variants of the Human APOE gene modulate melanoma progression and survival
